# GOMF_PROLINE_SODIUM_SYMPORTER_ACTIVITY

Organism: Mus musculus
Source: MSigDB 2026.2.Mm, GO molecular function

proline:sodium symporter activity

Members (8):
Slc38a1, Slc38a2, Slc38a4, Slc6a15, Slc6a17, Slc6a20a, Slc6a20b, Slc6a7

Exact source: GO:0005298
